Organism: Homo sapiens
Source: Enrichr library CM4AI U2OS Protein Localization Assemblies
Set type: subunits of a protein complex or assembly
Resource: https://cm4ai.org/

Genes (10):
- GID8 (GID complex subunit 8 homolog)
- IKZF2 (IKAROS family zinc finger 2)
- RANBP9 (RAN binding protein 9)
- PRICKLE1 (prickle planar cell polarity protein 1)
- FOXP4 (forkhead box P4)
- IKZF4 (IKAROS family zinc finger 4)
- TENT4A (terminal nucleotidyltransferase 4A)
- RMND5A (required for meiotic nuclear division 5 homolog A)
- HBP1 (HMG-box transcription factor 1)
- ARMC8 (armadillo repeat containing 8)

Set: REGULATION OF GENE EXPRESSION AND PROTEIN QUALITY CONTROL
